COG4 (Homo sapiens): relations recorded in curated interaction databases

COG4 interacts with ANKRD11 (IntAct/BioGRID) [PMID 32296183]; APC (IntAct/BioGRID) [PMID 20936779]; APLNR (BioGRID) [PMID 33961781]; BEX2 (IntAct/BioGRID) [PMID 32296183]; BSG (BioGRID) [PMID 26186194]; CA14 (IntAct/BioGRID) [PMID 26186194, 28514442, 33961781]; CAV1 (BioGRID) [PMID 34079125]; CCDC40 (IntAct/BioGRID) [PMID 28514442, 33961781]; CCDC59 (IntAct/BioGRID) [PMID 28514442, 33961781]; CD274 (BioGRID) [PMID 26186194, 33961781]; CD40 (BioGRID) [PMID 33961781]; CDC42 (BioGRID) [PMID 35831314]; CFAP184 (BioGRID) [PMID 33961781]; CFTR (IntAct) [PMID 36012204]; CHP1 (BioGRID) [PMID 33961781]; CHRM4 (BioGRID) [PMID 33961781]; COG1 (IntAct/BioGRID/HPRD) [PMID 11980916, 15047703, 22939629, 26344197, 33961781, 35831314]; COG2 (IntAct/BioGRID/HPRD) [PMID 11980916, 15047703, 26344197, 33961781, 35831314]; COG3 (IntAct/BioGRID/HPRD) [PMID 11929878, 11980916, 19536132, 22939629, 26186194, 26344197 and 3 more]; COG5 (IntAct/BioGRID/HPRD) [PMID 11980916, 15047703, 22939629, 26344197, 28514442, 33961781 and 1 more]; COG6 (IntAct/DIP/BioGRID/HPRD) [PMID 11980916, 19651599, 26344197, 28514442, 33961781, 35831314]; COG7 (IntAct/BioGRID/HPRD) [PMID 11980916, 15047703, 19536132, 22939629, 26344197, 33961781 and 1 more]; COG8 (IntAct/BioGRID/HPRD) [PMID 11980916, 19536132, 22939629, 26344197, 35831314]; COMMD8 (IntAct/BioGRID) [PMID 28514442, 33961781]; COMTD1 (BioGRID) [PMID 33961781].
COG4 interacts with CTNNA3 (IntAct/BioGRID) [PMID 32296183]; CUL4A (BioGRID) [PMID 32235678]; CUL4B (IntAct/BioGRID) [PMID 21145461]; DSCAM (IntAct) [PMID 35914814]; EBAG9 (BioGRID) [PMID 34079125]; EFNA4 (BioGRID) [PMID 33961781]; EGFR (BioGRID) [PMID 23956138]; ELOVL5 (BioGRID) [PMID 34079125]; F2RL1 (BioGRID) [PMID 33961781]; FAM110A (IntAct/BioGRID) [PMID 32296183]; FAM118B (BioGRID) [PMID 35831314]; FAM234A (BioGRID) [PMID 33961781]; FARSA (IntAct/BioGRID) [PMID 32296183]; FKBP10 (BioGRID) [PMID 35831314]; FPR1 (BioGRID) [PMID 33961781]; GCGR (BioGRID) [PMID 33961781]; GJD3 (BioGRID) [PMID 34079125]; GPR17 (BioGRID) [PMID 33961781]; GPR182 (BioGRID) [PMID 33961781]; GPR45 (BioGRID) [PMID 33961781]; GYPB (BioGRID) [PMID 33961781]; HDAC1 (IntAct/BioGRID) [PMID 26496610]; HDLBP (BioGRID) [PMID 35831314]; HSD3B7 (BioGRID) [PMID 34079125]; ILVBL (BioGRID) [PMID 33961781].
COG4 interacts with INSYN1 (BioGRID) [PMID 33961781]; ITSN1 (IntAct) [PMID 35914814]; KRT8 (BioGRID) [PMID 34079125]; LAMTOR1 (BioGRID) [PMID 34079125]; MFSD4A (BioGRID) [PMID 33961781]; MTNR1B (IntAct/BioGRID) [PMID 26514267]; MUL1 (BioGRID) [PMID 33961781]; NDUFS2 (BioGRID) [PMID 35831314]; NPTN (BioGRID) [PMID 33961781]; NPY2R (BioGRID) [PMID 33961781]; NRIP1 (IntAct) [PMID 35914814]; NTRK1 (BioGRID) [PMID 25921289]; NUP155 (BioGRID) [PMID 34079125]; NUP54 (IntAct/BioGRID) [PMID 28514442, 33961781]; OCIAD1 (BioGRID) [PMID 33961781]; OPRM1 (IntAct/BioGRID) [PMID 28514442, 33961781]; OTULINL (BioGRID) [PMID 31056421]; P2RY8 (BioGRID) [PMID 33961781]; PDK1 (IntAct/BioGRID) [PMID 26496610]; PEX14 (BioGRID) [PMID 34079125]; PIK3CA (IntAct) [PMID 34591642]; PLEKHA4 (BioGRID) [PMID 31091453]; PPP4R3A (IntAct/BioGRID) [PMID 26496610]; PSMA1 (IntAct/BioGRID) [PMID 32296183]; PSMC5 (IntAct/BioGRID) [PMID 28514442, 33961781].
COG4 interacts with RAB30 (IntAct/BioGRID) [PMID 28514442, 33961781]; RAB7A (BioGRID) [PMID 34432599]; RAB9A (BioGRID) [PMID 34079125]; RPS20 (BioGRID) [PMID 22939629]; RSPH1 (IntAct) [PMID 35914814]; SCFD1 (IntAct) [PMID 19536132]; SCN2B (BioGRID) [PMID 26186194, 33961781]; SEMA4C (BioGRID) [PMID 33961781]; SEPTIN2 (IntAct/BioGRID) [PMID 21900206]; SIGLECL1 (IntAct/BioGRID) [PMID 28514442, 33961781]; SLC2A9 (BioGRID) [PMID 33961781]; SORBS3 (IntAct/BioGRID) [PMID 32296183]; STX5 (IntAct) [PMID 19536132]; TEKT4 (IntAct/BioGRID) [PMID 26186194, 28514442, 33961781]; TMCO3 (IntAct/BioGRID) [PMID 28514442, 33961781]; TMT1A (BioGRID) [PMID 34079125]; TRAF3IP1 (IntAct) [PMID 31413325]; TRIM37 (BioGRID) [PMID 33194618]; TRIM45 (BioGRID) [PMID 33961781]; TRIM67 (BioGRID) [PMID 36215168]; TTC3 (IntAct) [PMID 35914814]; TXNDC9 (IntAct/BioGRID) [PMID 32296183]; UNC93B1 (IntAct/BioGRID) [PMID 30833792]; VCP (BioGRID) [PMID 23383273]; VIPR2 (BioGRID) [PMID 33961781].
COG4 interacts with VSIG1 (IntAct/BioGRID) [PMID 28514442, 33961781]; VSIG2 (IntAct/BioGRID) [PMID 26186194, 28514442, 33961781]; ZC2HC1A (BioGRID) [PMID 35831314]; ZFPL1 (BioGRID) [PMID 34079125]; ZGPAT (BioGRID) [PMID 33961781].
COG4 is in a complex with COG1 (IntAct/CORUM) [PMID 11980916, 14681455, 15047703, 16020545, 27066481, 31381138]; COG2 (IntAct/CORUM) [PMID 11980916, 14681455, 15047703, 16020545, 27066481, 31381138]; COG3 (IntAct/CORUM) [PMID 11980916, 14681455, 15047703, 16020545, 27066481, 31381138]; COG5 (IntAct/CORUM) [PMID 11980916, 14681455, 15047703, 16020545, 27066481, 31381138]; COG6 (IntAct/CORUM) [PMID 11980916, 14681455, 15047703, 16020545, 27066481, 31381138]; COG7 (IntAct/CORUM) [PMID 11980916, 14681455, 15047703, 16020545, 27066481, 31381138]; COG8 (IntAct/CORUM) [PMID 11980916, 14681455, 15047703, 16020545, 27066481, 31381138].